Gene set: decreased systemic arterial systolic blood pressure
Species: Mus musculus (genes given as human orthologs)
Database: Harmonizome dataset MPO Gene-Phenotype Associations
Description: abnormal decrease in the pressure in the arteries as the heart contracts and pumps blood into the arteries (Mammalian Phenotype Ontology, MP_0006264)
Link: http://www.informatics.jax.org/searches/Phat.cgi?id=MP:0006264
Set type: phenotype
Association: gene-phenotype associations from phenotyping studies of knockout mice
Measurement: association by various assays depending on phenotype

Genes (32):
- VDR (vitamin D receptor)
- GHR (growth hormone receptor)
- NOX1 (NADPH oxidase 1)
- WNK4 (WNK lysine deficient protein kinase 4)
- TRIB3 (tribbles pseudokinase 3)
- LEPR (leptin receptor)
- NOS2 (nitric oxide synthase 2)
- DUSP1 (dual specificity phosphatase 1)
- PTGER1 (prostaglandin E receptor 1)
- AGT (angiotensinogen)
- DDC (dopa decarboxylase)
- DRD3 (dopamine receptor D3)
- GNAS (GNAS complex locus)
- ADRA1B (adrenoceptor alpha 1B)
- PPARA (peroxisome proliferator activated receptor alpha)
- GLA (galactosidase alpha)
- EGLN3 (egl-9 family hypoxia inducible factor 3)
- REN (renin)
- SLC12A1 (solute carrier family 12 member 1)
- ACTA2 (actin alpha 2, smooth muscle)
- EPHX2 (epoxide hydrolase 2)
- AGTR1 (angiotensin II receptor type 1)
- PDC (phosducin)
- RGS5 (regulator of G protein signaling 5)
- ADRA1D (adrenoceptor alpha 1D)
- IGHMBP2 (immunoglobulin mu DNA binding protein 2)
- CKMT2 (creatine kinase, mitochondrial 2)
- SPP1 (secreted phosphoprotein 1)
- ABCB10 (ATP binding cassette subfamily B member 10)
- EIF2B5 (eukaryotic translation initiation factor 2B subunit epsilon)
- ACE (angiotensin I converting enzyme)
- CYBB (cytochrome b-245 beta chain)
